GO term: regulation of response to reactive oxygen species
Species: Danio rerio
Database: Gene Ontology annotations
Description: Any process that modulates the frequency, rate or extent of response to reactive oxygen species.
Identifier: GO:1901031
Synonyms: regulation of response to active oxygen species; regulation of response to AOS; regulation of response to reactive oxidative species; regulation of response to reactive oxygen intermediate; regulation of response to ROI; regulation of response to ROS
Parent terms: is a regulation of response to oxidative stress
Regulates: regulates response to reactive oxygen species
Aspect: biological process
Evidence codes: IEA electronic annotation

Genes annotated directly (3):
- sesn4 (sestrin 4): involved in, IEA
- sesn1 (sestrin 1): involved in, IEA
- sesn3 (sestrin 3): involved in, IEA
